Relations of Homo sapiens KRTAP4-1 in MSigDB transcription factor motif sets, through Pathway Commons

KRTAP4-1 has its expression controlled by FOXO4.